Organism: Homo sapiens
Source: miEAA, NPInter mature

microRNAs (6):
hsa-miR-3123, hsa-miR-320a-3p, hsa-miR-320b, hsa-miR-320c, hsa-miR-320d, hsa-miR-4311

microRNA set: AP4E1
